PMC4726337-srep19705-s5.xls-M IL-4 Vs M IFN-γ LPS-Unnamed 12 IRF6
Homo sapiens, Enrichr library Rummagene transcription factors

Study: PMC4726337
Set type: gene sets mined from supplementary tables of open-access papers
Resource: https://rummagene.com/

Genes (372):
ABL2, ACSL6, ACTC1, ADAD2, ADAM28, ADAMDEC1, ADCY2, AGBL1, AKAP6, ALDH1A3, ALDH8A1, ANK1, ANKEF1, ANKRD42, ANKRD44, APBB2, ARAP1, ARHGAP15, ARHGAP26, ARRDC3, ART4, ASH1L, ASIC4, ASTN2, ATG10,
ATL3, ATP5MC1, ATP5MG, ATP5MGL, ATP6V1C1, ATXN7L3B, BACE1, BAZ1A, BCL7C, BMP7, BRINP3, BROX, BTG1, C1RL, CACFD1, CACNA1C, CACNA1G, CACNB2, CADM1, CALHM1, CARHSP1, CAV1, CBFA2T3, CBY1, CBY3,
CCDC18, CCL18, CCL3, CCL3L1, CCL3L3, CD81, CDC42EP3, CDH13, CDK5RAP3, CDKN2A, CDKN2B, CELF2, CEP170, CFAP44, CFAP61, CFLAR, CLCN7, CLSPN, COG5, COIL, CPA5, CPB2, CR1, CR1L, CRLF3,
CSRP2, CTAGE1, CTAGE15, CTAGE4, CTAGE6, CTAGE8, CTAGE9, CTNNA2, CTNS, CTXN2, CUX1, CXCL9, CXCR5, CYLD, CYP2U1, CYP46A1, D2HGDH, DDIT4L, DENND2B, DHDDS, DIAPH1, DIS3L, DLEU7, DMD, DMXL2,
DNAJC4, DPH5, DPP10, DSG4, DYRK3, EAF1, ECT2L, EDIL3, EEF2K, EI24, ELN, ENTPD1, ERAP1, ESAM, EXD2, EYA1, FABP5, FABP5P3, FAM20C, FAM3D, FANCL, FARP1, FCGR1A, FCGR1BP, FGF11,
FGF13, FKBP1A, FKBP1C, FLNB, FMR1, FOXN3, FSTL4, G2E3, GASK1B, GBP5, GHRL, GLIS3, GNB4, GNG2, GNG5, GNG5B, GORAB, GPR107, GPR84, GRID1, GRIK1, GTF2I, HAUS2, HDGFL3, HIVEP2,
HLCS, HLF, HMMR, HOATZ, HOXB6, HSPB8, HTR2A, IFNG, IGFBP7, IL2RA, ING5, INTS3, IPO9, IQGAP2, IQSEC3, IRAG1, ISL1, ISX, ITGA6, ITGA9, ITGAE, ITPR1, ITPRIP, KAT6B, KCND3,
KIAA1191, KIF23, KIF9, KIZ, KLHL6, LEO1, LIX1L, LMTK1, LTBP2, LYPD1, LYZ, MADD, MAL2, MAN2C1, MAP3K14, MAP3K4, MAP9, MBNL1, MBNL3, MCTP1, MED27, MEF2C, MIA2, MINDY2, MLEC,
MLX, MMP1, MMP19, MSI2, MTO1, MTUS1, MVP, MYH11, MYH8, MYLK, MYO5A, NAPRT, NCALD, NCAM1, NCOR2, NKTR, NKX2-1, NME7, NNMT, NREP, NSUN5, NSUN5P2, NUDT22, OAS1, OAS2,
OAS3, OR6F1, OXCT1, OXR1, P3H1, PA2G4, PAGR1, PALLD, PANK1, PAQR5, PARP11, PCBP2, PDE4B, PDE5A, PEBP4, PHF21A, PHKA1, PHLDA1, PKHD1, PKN2, PKNOX2, PLEK, PLEKHM1, PLK1, PMEPA1,
PNISR, PPA1, PPFIA2, PPM1A, PPP2R5C, PPP4R1, PPT2, PRKD1, PTCH1, PTPN21, RAB6A, RAB6C, RAB6D, RAP2C, RBM38, RBM47, RBMS3, RBP2, RCAN3, RIC1, RIPOR1, RMI2, RNF125, ROR1, RPAIN,
RPL26, RPL26L1, RPL31, RRP12, S100A4, S100A6, SACK1A, SAMD12, SCG3, SCIN, SCRN1, SEPTIN4, SERPINA9, SESN3, SGO1, SH3BP5, SH3RF1, SHANK2, SKIDA1, SLC24A4, SLC25A5, SLC41A3, SLC5A2, SLC6A12, SLC8A1,
SMG1, SMG6, SMIM12, SMYD3, SNAI3, SNX10, SNX31, SOCS2, SPARC, SPNS1, SPPL2A, SREBF2, SRGAP2, ST3GAL3, ST7, SUGCT, SUN2, SYN3, SYNDIG1, SYNJ2BP, TAB3, TAP1, TCTN2, TDRD6, TFPI,
TICAM2, TIRAP, TM4SF19, TMC5, TMED7, TMED7-TICAM2, TMEM147, TMEM202, TMEM243, TMEM254, TMEM39B, TMEM44, TMEM87A, TMPO, TNFAIP3, TPM1, TRAF3IP2, TRAPPC3L, TRAPPC9, TRIM25, TRMT2B, TSPAN3, TTLL5, TTN, UBE2Z,
UBE3D, UGT1A6, USP30, UXS1, UXT, VASH1, VEGFC, VEPH1, WARS1, XKR5, ZBED3, ZC3HC1, ZDHHC20, ZFTRAF1, ZIC4, ZMYND8, ZNF385A, ZNF521, ZNF652, ZNF775, ZNFX1, ZNRF3
